reticulocyte
Homo sapiens, Harmonizome dataset GeneRIF Biological Term Annotations

An immature red blood cell that appears especially during regeneration of lost blood and has a fine basophilic reticulum formed of ribosomal remains. (BRENDA Tissue and Enzyme Source Ontology, BTO_0001173)

Set type: biological term
Association: gene-biological term associations from literature-supported statements describing functions of genes
Measurement: association by literature curation

Genes (9):
- AHSA1 (activator of HSP90 ATPase activity 1)
- ALOX12 (arachidonate 12-lipoxygenase, 12S type)
- ALOX15 (arachidonate 15-lipoxygenase)
- HSP90AA1 (heat shock protein 90 alpha family class A member 1)
- MGMT (O-6-methylguanine-DNA methyltransferase)
- MIR122 (microRNA 122)
- PDE4A (phosphodiesterase 4A)
- PGR (progesterone receptor)
- TFRC (transferrin receptor)
